gamma-aminobutyric acid transport
Bos taurus, Gene Ontology annotations

The directed movement of gamma-aminobutyric acid (GABA, 4-aminobutyrate), an amino acid which acts as a neurotransmitter in some organisms, into, out of or within a cell, or between cells, by means of some agent such as a transporter or pore.

Identifier: GO:0015812
Synonyms: 4-aminobutanoate transport; 4-aminobutyrate transport; GABA transport
Parent terms: is a amino acid transport; is a carboxylic acid transport; is a nitrogen compound transport
Child terms with annotated genes: gamma-aminobutyric acid reuptake (1); gamma-aminobutyric acid import (3)
Aspect: biological process
Evidence codes: IBA biological aspect of ancestor; IEA electronic annotation

Genes annotated directly (1):
- SLC32A1 (solute carrier family 32 member 1): involved in, IBA

Genes annotated directly: involved in, IEA (5):
SLC6A13, SLC6A12, SLC6A8, SLC6A11, SLC6A6

Further genes annotated to more specific terms (2):
SLC6A1 SLC7A14
